Organism: Mus musculus
Source: miEAA, NPInter mature

microRNAs (7):
mmu-miR-1839-3p mmu-miR-881-3p mmu-miR-878-3p mmu-miR-293-3p mmu-miR-22-3p mmu-miR-128-3p mmu-miR-877-3p

microRNA set: Kctd10
